Organism: Homo sapiens
Source: miEAA, GO Annotations indirect mature

microRNAs (74):
- hsa-miR-103a-3p
- hsa-miR-106a-3p
- hsa-miR-1250-3p
- hsa-miR-1277-5p
- hsa-miR-137-3p
- hsa-miR-151a-5p
- hsa-miR-151b
- hsa-miR-15a-5p
- hsa-miR-15b-5p
- hsa-miR-16-5p
- hsa-miR-181a-5p
- hsa-miR-181b-5p
- hsa-miR-181c-5p
- hsa-miR-181d-5p
- hsa-miR-195-5p
- hsa-miR-218-5p
- hsa-miR-25-3p
- hsa-miR-3125
- hsa-miR-3150b-3p
- hsa-miR-32-5p
- hsa-miR-320a-3p
- hsa-miR-33a-3p
- hsa-miR-3606-3p
- hsa-miR-363-3p
- hsa-miR-367-3p
- hsa-miR-3672
- hsa-miR-369-3p
- hsa-miR-374a-5p
- hsa-miR-374b-5p
- hsa-miR-375-3p
- hsa-miR-3916
- hsa-miR-3925-5p
- hsa-miR-410-3p
- hsa-miR-424-5p
- hsa-miR-4261
- hsa-miR-4262
- hsa-miR-4271
- hsa-miR-4282
- hsa-miR-433-3p
- hsa-miR-4496
- hsa-miR-451b
- hsa-miR-4725-3p
- hsa-miR-4784
- hsa-miR-497-5p
- hsa-miR-5011-5p
- hsa-miR-505-5p
- hsa-miR-513a-3p
- hsa-miR-513c-3p
- hsa-miR-541-5p
- hsa-miR-543
- hsa-miR-548a-3p
- hsa-miR-548ar-3p
- hsa-miR-548az-3p
- hsa-miR-548c-3p
- hsa-miR-548e-3p
- hsa-miR-548f-3p
- hsa-miR-5582-3p
- hsa-miR-561-5p
- hsa-miR-5681a
- hsa-miR-5692b
- hsa-miR-5692c
- hsa-miR-577
- hsa-miR-6077
- hsa-miR-6780b-5p
- hsa-miR-6783-5p
- hsa-miR-6830-5p
- hsa-miR-6835-3p
- hsa-miR-6838-5p
- hsa-miR-6859-5p
- hsa-miR-6864-3p
- hsa-miR-873-3p
- hsa-miR-889-3p
- hsa-miR-92a-3p
- hsa-miR-92b-3p

microRNA set: extrinsic component of organelle membrane (GO:0031312)
